Organism: Mus musculus
Source: Alliance of Genome Resources disease annotations
Evidence codes: IEA electronic annotation; TAS traceable author statement

Associated genes (6):
- Pkhd1: implicated via orthology, IEA based on Pkhd1 (Rno)
- Prkcsh (protein kinase C substrate 80K-H): implicated, TAS (Prkcsh<tm1Som>) PMID:21685914 | implicated via orthology, IEA based on prkcsh (Dre)
- Ganab (alpha glucosidase 2 alpha neutral subunit): implicated via orthology, IEA based on GANAB (Hsa)
- Sec63 (SEC63 homolog, protein translocation regulator): implicated via orthology, IEA based on sec63 (Dre)
- Pkd1 (polycystin 1, transient receptor potential channel interacting): implicated via orthology, IEA based on pkd1a (Dre)
- Ucp2 (uncoupling protein 2 (mitochondrial, proton carrier)): implicated, TAS (Ucp2<tm1Lowl>) PMID:29154852

Further genes annotated to more specific terms (3):
- Alg8 (ALG8 alpha-1,3-glucosyltransferase)
- Hdac6 (histone deacetylase 6)
- Lrp5 (low density lipoprotein receptor-related protein 5)

Disease: polycystic liver disease
A liver disease that is characterized by the presence of multiple cysts located in the liver.
Identifier: DOID:0050770
Synonyms: congenital cystic disease of liver; congenital cystic liver disease; congenital hepatic cyst; fibrocystic liver disease
Parent terms: is a autosomal dominant disease; is a liver disease; is a Cysts
Child terms with annotated genes: polycystic liver disease 2 (1); polycystic liver disease 3 (1); polycystic liver disease 4 (1); polycystic liver disease 1 (3)
